# Mon1-Ccz1 complex

Organism: Sus scrofa
Source: Gene Ontology annotations
Aspect: cellular component
Evidence codes: IBA biological aspect of ancestor; IEA electronic annotation

A protein complex that functions as a guanine nucleotide exchange factor (GEF) and converts Rab-GDP to Rab-GTP. In S. cerevisiae, this complex consists of at least Mon1 and Ccz1, and serves as a GEF for the Rab Ypt7p.

Genes annotated directly (4):
- CCZ1 (CCZ1 vacuolar protein trafficking and biogenesis associated): part of, IEA; IBA
- MON1A (MON1 homolog A, secretory trafficking associated): part of, IBA; IEA
- MON1B (MON1 homolog B, secretory trafficking associated): part of, IBA; IEA
- RMC1 (regulator of MON1-CCZ1): part of, IEA; IBA

Identifier: GO:0035658
Parent terms: is a guanyl-nucleotide exchange factor complex; part of late endosome
